Gene list: Increased CD8-positive, Naive Alpha-Beta T Cell Number MP:0013436
Species: Mus musculus
Database: Enrichr library MGI Mammalian Phenotype Level 4 2024
Set type: genes associated with a phenotype
Resource: http://www.informatics.jax.org/

Genes (10):
Btbd1, Duoxa2, Fbxw20, Ferry3, Klhl6, Krt1, Nfkb2, Rasgrp3, Sik3, Tmem127
